Organism: Bos taurus
Source: Gene Ontology annotations
Aspect: cellular component
Evidence codes: IBA biological aspect of ancestor; IEA electronic annotation

Genes annotated directly (2):
- ITGB7: part of, IEA
- ITGA4: part of, IBA; IEA

GO term: integrin alpha4-beta7 complex
An integrin complex that comprises one alpha4 subunit and one beta7 subunit.
Identifier: GO:0034669
Synonyms: alpha4-beta7 integrin complex
Parent terms: is a integrin complex
